# disorganized retina layers

Organism: Mus musculus
Source: Mouse Genome Informatics, Mammalian Phenotype annotations of single-gene genotypes

derangement of the pattern of the sheets of cells comprising the optic part of the retina

Genes whose perturbation gives this phenotype (22):
- Rho (rhodopsin): Rho<tm1Jlem>/Rho<tm1Jlem> PMID:9892703
- Cerkl (ceramide kinase-like): Cerkl<em1Gmar>/Cerkl<tm1.1Geno> PMID:32658961
- Rs1 (retinoschisis (X-linked, juvenile) 1 (human)): Rs1<tmgc1>/Rs1<tmgc1> PMID:16088326; Rs1<tm1Sie>/Y PMID:15326152
- Trp53bp2 (transformation related protein 53 binding protein 2): Trp53bp2<tm1Xlu>/Trp53bp2<tm1Xlu> PMID:20619750
- Ccnd1 (cyclin D1): Ccnd1<tm1Dsn>/Ccnd1<tm1Dsn> PMID:7557388
- Tmem98 (transmembrane protein 98): Tmem98<Rwhs>/Tmem98<Rwhs> PMID:11929848; Tmem98<Rwhs>/Tmem98<+> PMID:11929848
- Mp (micropinna microphthalmia): Mp/Mp PMID:24348270
- Pitx3 (paired-like homeodomain transcription factor 3): Pitx3<eyl>/Pitx3<eyl> PMID:20033184
- Krd (kidney and retinal defects): Krd/Krd<+> PMID:7835879
- Ndp (Norrie disease (pseudoglioma) (human)): Ndp<tm1Wbrg>/Y PMID:8789439
- Mcph1 (microcephaly, primary autosomal recessive 1): Mcph1<tm1a(EUCOMM)Wtsi>/Mcph1<tm1a(EUCOMM)Wtsi> PMID:24652767
- Vsx2 (visual system homeobox 2): Vsx2<or-J>/Vsx2<or-J> PMID:827941
- Gt(ROSA)26Sor (gene trap ROSA 26, Philippe Soriano): Gt(ROSA)26Sor<tm1(SRF/VP16)Antu>/Gt(ROSA)26Sor<+> PMID:21552476; Gt(ROSA)26Sor<tm1(SRF/VP16)Antu>/Gt(ROSA)26Sor<tm1(SRF/VP16)Antu> PMID:21552476
- Cdkn1b (cyclin dependent kinase inhibitor 1B): Cdkn1b<tm1Kin>/Cdkn1b<tm1Kin> PMID:8646779; Cdkn1b<tm1Mlf>/Cdkn1b<tm1Mlf> PMID:8646781
- Ahr (aryl-hydrocarbon receptor): Ahr<tm1Yfk>/Ahr<tm1Yfk> PMID:23301081
- Col2a1 (collagen, type II, alpha 1): Col2a1<sedc>/Col2a1<sedc> PMID:12968670
- Hes1 (hes family bHLH transcription factor 1): Hes1<tm1Fgu>/Hes1<tm1Fgu> PMID:10205173
- Alkbh1 (alkB homolog 1, histone H2A dioxygenase): Alkbh1<tm1Klng>/Alkbh1<tm1Klng> PMID:21072209
- Sox2 (SRY (sex determining region Y)-box 2): Sox2<tm1Lpev>/Sox2<tm3Lpev> PMID:16651659; Sox2<tm1Lpev>/Sox2<tm4Lpev> PMID:16651659
- Rorb (RAR-related orphan receptor beta): Rorb<tm1Mba>/Rorb<tm1Mba> PMID:9670004; Rorb<hstp-2J>/Rorb<hstp-2J> PMID:37300435
- nmf67: nmf67/nmf67
- Ttpa (tocopherol (alpha) transfer protein): Ttpa<tm1Hsz>/Ttpa<tm1Hsz> PMID:11752462

Identifier: MP:0001328
Synonyms: disorganised retinal layers
Parent terms: is a abnormal retina layer morphology
